Organism: Caenorhabditis elegans
Source: Alliance of Genome Resources curated wild-type expression

Genes expressed here (39):
- acr-2 (Acetylcholine receptor subunit beta-type acr-2): (Nematoda Life Stage, in situ reporter) PMID:33378642
- ceh-100 (Homeobox domain-containing protein): (L4 larva Ce, expression assay) PMID:32814896
- ceh-18 (Homeobox protein ceh-18;POU domain protein): (L4 larva Ce, in situ reporter) PMID:32814896
- ceh-21 (Homeobox protein ceh-21): (L4 larva Ce, in situ reporter) PMID:32814896
- ceh-24 (Homeobox protein ceh-24): (Nematoda Life Stage, in situ reporter) PMID:33378642; (Nematoda Life Stage, in situ reporter) PMID:9425137; 2 more
- ceh-30 (Homeobox protein ceh-30): (L4 larva Ce, in situ reporter) PMID:32814896
- ceh-38 (Homeobox protein ceh-38;One cut domain family member): (L4 larva Ce, in situ reporter) PMID:32814896
- ceh-39 (Homeobox protein ceh-39): (L4 larva Ce, in situ reporter) PMID:32814896
- ceh-41 (Homeobox domain-containing protein): (L4 larva Ce, in situ reporter) PMID:32814896
- ceh-44 (Homeobox protein cut-like ceh-44): (L4 larva Ce, expression assay) PMID:32814896
- ceh-48 (One cut domain family member): (L4 larva Ce, in situ reporter) PMID:32814896
- ceh-58 (Homeobox domain-containing protein): (L4 larva Ce, expression assay) PMID:32814896
- ceh-74 (Homeobox domain-containing protein): (L4 larva Ce, in situ reporter) PMID:32814896
- ceh-82 (Homeobox domain-containing protein): (L4 larva Ce, in situ reporter) PMID:32814896
- ceh-88 (Homeobox domain-containing protein): (L4 larva Ce, in situ reporter) PMID:32814896
- ceh-89 (Homeodomain-only protein): (L4 larva Ce, expression assay) PMID:32814896
- cho-1 (High-affinity choline transporter 1): (Nematoda Life Stage, in situ reporter) PMID:26705699; (Nematoda Life Stage, in situ reporter) PMID:33378642
- cog-1 (Homeobox domain-containing protein): (L4 larva Ce, in situ reporter) PMID:32814896; (Nematoda Life Stage, in situ reporter) PMID:12482710
- efn-2 (Ephrin RBD domain-containing protein): (Nematoda Life Stage, in situ reporter) PMID:23979582
- exc-7 (RRM domain-containing protein): (newly molted young adult hermaphrodite Ce, expression assay) PMID:32550450
- flp-12 (FMRF-Like Peptide): (Nematoda Life Stage, in situ reporter) PMID:33378642; (Nematoda Life Stage, in situ reporter) PMID:15236235; 1 more
- glr-4 (GLutamate Receptor family (AMPA)): (Nematoda Life Stage, in situ reporter) PMID:33378642
- hecw-1 (E3 ubiquitin-protein ligase hecw-1): (Nematoda Life Stage, in situ reporter) PMID:24098140
- lad-2 (Ig-like domain-containing protein;Neuroglian): (Nematoda Life Stage, in situ reporter) PMID:33378642
- lim-4 (LIM/homeobox protein lim-4): (L4 larva Ce, in situ reporter) PMID:32814896; (Nematoda Life Stage, in situ reporter) PMID:26705699; 2 more
- lin-41 (Protein lin-41): (Nematoda Life Stage, expression assay) PMID:35622497
- nlp-49 (Neuropeptide-Like Protein): (Nematoda Life Stage, in situ reporter) PMID:30201834
- npr-1 (Neuropeptide receptor npr-1): (Nematoda Life Stage, in situ reporter) PMID:12410311; (Nematoda Life Stage, in situ reporter) PMID:28143932; 1 more
- odr-2 (Homolog of Odr-2 (Two);Protein quiver;Protein sleepless): (Nematoda Life Stage, in situ reporter) PMID:11139503
- ser-2 (G-protein coupled receptors family 1 profile domain-containing protein;Tyramine receptor Ser-2): (Nematoda Life Stage, in situ reporter) PMID:33378642
- sox-3 (Transcription factor sox-3): (Nematoda Life Stage, RNA in situ) PMID:26153233
- unc-17 (Vesicular acetylcholine transporter unc-17): (Nematoda Life Stage, in situ reporter) PMID:26705699
- unc-42 (Homeobox protein unc-42): (Nematoda Life Stage, in situ reporter) PMID:26705699; (Nematoda Life Stage, immunohistochemistry) PMID:10207148
- unc-7 (Innexin;Innexin unc-7): (Nematoda Life Stage, in situ reporter) PMID:19621339
- unc-8 (Degenerin unc-8): (Nematoda Life Stage, in situ reporter) PMID:33378642
- unc-9 (Innexin;Innexin unc-9): (Nematoda Life Stage, in situ reporter) PMID:19621339
- vab-3 (Paired box protein 6 homolog): (L4 larva Ce, in situ reporter) PMID:32814896
- vab-8 (Kinesin-like protein vab-8): (Nematoda Life Stage, immunohistochemistry) PMID:9581759
- zfh-2 (Zinc Finger and Homeobox;Zinc finger homeobox protein 4;Zinc finger protein): (L4 larva Ce, expression assay) PMID:32814896

Structure: SMBDL
Ring motor neuron/interneuron, has a posteriorly direct ed process that runs sublaterally
Identifier: WBbt:0004976
Parent terms: is a SMB; is a head neuron; is a embryonic cell; part of ventral ganglion (ant)
